# pikfyve

Organism: Homo sapiens
Source: Harmonizome dataset GeneRIF Biological Term Annotations
Set type: biological term
Association: gene-biological term associations from literature-supported statements describing functions of genes
Measurement: association by literature curation

phosphoinositide kinase, FYVE finger containing. Phosphorylated derivatives of phosphatidylinositol (PtdIns) regulate cytoskeletal functions, membrane trafficking, and receptor signaling by recruiting protein complexes to cell- and endosomal-membranes. Humans have multiple PtdIns proteins that differ by the degree and position of phosphorylation of the inositol ring. This gene encodes an enzyme (PIKfyve; also known as phosphatidylinositol-3-phosphate 5-kinase type III or PIPKIII) that phosphorylates the D-5 position in PtdIns and phosphatidylinositol-3-phosphate (PtdIns3P) to make PtdIns5P and PtdIns(3,5)biphosphate. The D-5 position also can be phosphorylated by type I PtdIns4P-5-kinases (PIP5Ks) that are encoded by distinct genes and preferentially phosphorylate D-4 phosphorylated PtdIns. In contrast, PIKfyve preferentially phosphorylates D-3 phosphorylated PtdIns. In addition to being a lipid kinase, PIKfyve also has protein kinase activity. PIKfyve regulates endomembrane homeostasis and plays a role in the biogenesis of endosome carrier vesicles from early endosomes. Mutations in this gene cause corneal fleck dystrophy (CFD); an autosomal dominant disorder characterized by numerous small white flecks present in all layers of the corneal stroma. Histologically, these flecks appear to be keratocytes distended with lipid and mucopolysaccharide filled intracytoplasmic vacuoles. Alternative splicing results in multiple transcript variants encoding distinct isoforms.[provided by RefSeq, May 2010] (NCBI Entrez Gene Database, 200576)

Genes (19):
- AKT1 (AKT serine/threonine kinase 1)
- ATF3 (activating transcription factor 3)
- CFTR (CF transmembrane conductance regulator)
- CLCN2 (chloride voltage-gated channel 2)
- EEA1 (early endosome antigen 1)
- EGFR (epidermal growth factor receptor)
- FIG4 (FIG4 phosphoinositide 5-phosphatase)
- FURIN (furin, paired basic amino acid cleaving enzyme)
- HGS (hepatocyte growth factor-regulated tyrosine kinase substrate)
- KCNJ2 (potassium inwardly rectifying channel subfamily J member 2)
- MTMR3 (myotubularin related protein 3)
- PIKFYVE (phosphoinositide kinase, FYVE-type zinc finger containing)
- RABEPK (Rab9 effector protein with kelch motifs)
- RAC1 (Rac family small GTPase 1)
- SGK1 (serum/glucocorticoid regulated kinase 1)
- SLC1A2 (solute carrier family 1 member 2)
- SPAG9 (sperm associated antigen 9)
- TRPV6 (transient receptor potential cation channel subfamily V member 6)
- VAC14 (VAC14 component of PIKFYVE complex)
